ectoderm formation
Rattus norvegicus, Gene Ontology annotations

The formation of ectoderm during gastrulation.

Identifier: GO:0001705
Parent terms: is a formation of primary germ layer; part of ectoderm development
Child terms with annotated genes: ectodermal cell fate commitment (3)
Aspect: biological process
Evidence codes: ISO sequence orthology; ISS sequence or structural similarity

Genes annotated directly (2):
- Foxa2 (forkhead box A2): acts upstream of or within, ISO
- Lhx1 (LIM homeobox 1): acts upstream of or within, ISO | involved in, ISS

Further genes annotated to more specific terms (3):
Elf5, Ets2, Pou5f1
